GO term: base-excision repair, AP site formation
Species: Escherichia coli K-12
Database: Gene Ontology annotations
Description: The formation of an AP site, a deoxyribose sugar with a missing base, by DNA glycosylase which recognizes an altered base in DNA and catalyzes its hydrolytic removal. This sugar phosphate is the substrate recognized by the AP endonuclease, which cuts the DNA phosphodiester backbone at the 5' side of the altered site to leave a gap which is subsequently repaired.
Identifier: GO:0006285
Parent terms: is a DNA metabolic process; part of base-excision repair
Child terms with annotated genes: base-excision repair, AP site formation via deaminated base removal (3)
Aspect: biological process
Evidence codes: IBA biological aspect of ancestor; IDA direct assay; IEA electronic annotation

Genes annotated directly (3):
- alkA (DNA-3-methyladenine glycosylase 2): involved in, IBA
- nth (endonuclease III): acts upstream of or within, IDA PMID:2449657; IDA PMID:2669955; IDA PMID:6254032 | involved in, IBA
- mug (stationary phase mismatch/uracil DNA glycosylase): acts upstream of or within, IDA PMID:8878487 | involved in, IEA; IBA

Further genes annotated to more specific terms (2):
lhr, ung
